Disease: traumatic brain injury
Species: Rattus norvegicus
Database: Rat Genome Database disease ontology annotations
Description: A brain disease that is characterized by brain dysfunction caused by an outside force, usually a violent blow to the head.
Identifier: DOID:0081292
Synonyms: Brain Trauma; brain traumas; TBI (Traumatic Brain Injury); Traumatic Brain Injuries; Traumatic Encephalopathies; traumatic encephalopathy
Parent terms: is a Brain Injuries
Child terms with annotated genes: Brain Contusion (6); Brain Concussion (7)
Evidence codes: IDA direct assay; IEP expression pattern; IMP mutant phenotype; ISO sequence orthology

Genes annotated directly (64):
- Capn1 (calpain 1): IEP PMID:9469158 | severity, IEP PMID:15307896
- Bad (BCL2-associated agonist of cell death): treatment, IEP PMID:24582457
- Casp9 (caspase 9): disease progression, IEP PMID:12172380 | severity, IEP PMID:15307896
- Icam1 (intercellular adhesion molecule 1): ISO from CTD PMID:28642177
- Mpo (myeloperoxidase): ISO from CTD PMID:25668593
- Lamp2 (lysosome associated membrane protein 2): IEP PMID:28365875
- Ocln (occludin): ISO from CTD PMID:25668593
- Parp1 (poly (ADP-ribose) polymerase 1): ISO from CTD PMID:15829224
- Cxcl12 (C-X-C motif chemokine ligand 12): IEP PMID:27614125
- Cd8a (CD8 subunit alpha): ISO PMID:31383034
- Fubp1 (far upstream element binding protein 1): IEP PMID:23797733
- Th (tyrosine hydroxylase): IEP PMID:25525686
- Casp3 (caspase 3): IEP PMID:27614125 | severity, IEP PMID:15307896
- Ppp3r2 (protein phosphatase 3, regulatory subunit B, beta): IEP PMID:20713027
- Sox2 (SRY-box transcription factor 2): treatment, IEP PMID:26296359
- Tnf (tumor necrosis factor): ISO from CTD PMID:28642177
- Capn2 (calpain 2): IEP PMID:9469158 | severity, IEP PMID:15307896
- Drd2 (dopamine receptor D2): treatment, IEP PMID:24047867
- Itgb1 (integrin subunit beta 1): ISO from CTD PMID:25668593
- Hsp90aa1 (heat shock protein 90 alpha family class A member 1): treatment, IEP PMID:39855313
- Fto (FTO, alpha-ketoglutarate dependent dioxygenase): IEP PMID:31992337
- Wnt3a (Wnt family member 3A): treatment, IEP PMID:26296359
- Lama1 (laminin subunit alpha 1): ISO from CTD PMID:25668593
- Casp8 (caspase 8): disease progression, IEP PMID:12172380 | severity, IEP PMID:15307896
- Mir155 (microRNA 155): ISO PMID:28804446
- Rela (RELA proto-oncogene, NF-kB subunit): ISO from CTD PMID:25668593
- Nos2 (nitric oxide synthase 2): ISO from CTD PMID:28642177
- Ntrk2 (neurotrophic receptor tyrosine kinase 2): IEP PMID:10925157
- Bid (BH3 interacting domain death agonist): disease progression, IEP PMID:12172380 | severity, IEP PMID:15307896
- Pdyn (prodynorphin): IEP PMID:12626770
- Nfe2l2 (NFE2 like bZIP transcription factor 2): IEP PMID:30855558
- Mmp9 (matrix metallopeptidase 9): ISO from CTD PMID:25668593
- Nox1 (NADPH oxidase 1): IEP PMID:27614125
- Gnal (G protein subunit alpha L): IEP PMID:29215295
- Ncstn (nicastrin): ISO PMID:18240300
- Psen1 (presenilin 1): ISO PMID:18240300
- Ptgs2 (prostaglandin-endoperoxide synthase 2): ISO from CTD PMID:28642177
- Phactr1 (phosphatase and actin regulator 1): treatment, ISO PMID:36571365
- Ahr (aryl hydrocarbon receptor): IEP PMID:27506546
- Drd1 (dopamine receptor D1): treatment, IEP PMID:24047867
- Nmnat1 (nicotinamide nucleotide adenylyltransferase 1): ISO from CTD PMID:27822499
- Tph2 (tryptophan hydroxylase 2): IEP PMID:25525686
- Cit (citron rho-interacting serine/threonine kinase): IEP PMID:12503083
- Ube4b (ubiquitination factor E4B): ISO from CTD PMID:27822499
- Ctnnb1 (catenin beta 1): treatment, IEP PMID:26296359
- Lcn2 (lipocalin 2): IEP PMID:31539545
- Tgfb1 (transforming growth factor, beta 1): treatment, IEP PMID:28433746
- Ngf (nerve growth factor): treatment, IMP PMID:26285082
- Mmp2 (matrix metallopeptidase 2): IEP PMID:27614125
- Tp53 (tumor protein p53): treatment, IMP PMID:27553877
- Cxcl10 (C-X-C motif chemokine ligand 10): treatment, ISO PMID:26435412
- Il1b (interleukin 1 beta): ISO from CTD PMID:28642177
- Mettl14 (methyltransferase 14, N6-adenosine-methyltransferase non-catalytic subunit): IEP PMID:31992337
- Cyp2d4 (cytochrome P450, family 2, subfamily d, polypeptide 4): treatment, IEP PMID:26068867
- Mapt (microtubule-associated protein tau): IDA PMID:26729399; IDA PMID:28412141; IEP PMID:24595328; 1 more | disease progression, IDA PMID:31853971 | treatment, IDA PMID:25771151
- Pde10a (phosphodiesterase 10A): IEP PMID:29215295
- Cd163 (CD163 molecule): IEP PMID:22583855
- Ppp3r1 (protein phosphatase 3, regulatory subunit B, alpha): IEP PMID:20713027
- App (amyloid beta precursor protein): IEP PMID:24595328 | treatment, ISO PMID:29320530
- Nr3c1 (nuclear receptor subfamily 3, group C, member 1): IEP PMID:30638118; IEP PMID:36637480
- Gria1 (glutamate ionotropic receptor AMPA type subunit 1): IEP PMID:30638118
- Ccng1 (cyclin G1): treatment, IEP PMID:18612315; IEP PMID:24398934
- Adam10 (ADAM metallopeptidase domain 10): IEP PMID:22489706
- Bdnf (brain-derived neurotrophic factor): IEP PMID:10925157

Further genes annotated to more specific terms (7):
Drd3, Ptgs1, C3, Drd4, Pycard, Il6, Ptger2
